Organism: Bos taurus
Source: Gene Ontology annotations
Aspect: molecular function
Evidence codes: IBA biological aspect of ancestor; IEA electronic annotation

Genes annotated directly (1):
- HIBCH: enables, IEA; IBA

GO term: 3-hydroxyisobutyryl-CoA hydrolase activity
Catalysis of the reaction: 3-hydroxy-2-methylpropanoyl-CoA + H2O = CoA + 3-hydroxy-2-methylpropanoate.
Identifier: GO:0003860
Parent terms: is a short-chain fatty acyl-CoA hydrolase activity
